Organism: Homo sapiens
Source: Probes & Drugs

Targets (4):
- EGFR (epidermal growth factor receptor): covalent; biochemical pActivity 5.4; cellular pActivity 5.76
- IGF1R (insulin like growth factor 1 receptor): biochemical pActivity 7.58
- INSR (insulin receptor): biochemical pActivity 7.46
- KCNH2 (potassium voltage-gated channel subfamily H member 2): biochemical pActivity 5.4

Compound: PD136794
